Organism: Macaca mulatta
Source: Gene Ontology annotations
Aspect: cellular component
Evidence codes: IEA electronic annotation

Genes annotated directly (2):
- DLG1 (discs large MAGUK scaffold protein 1): located in, IEA
- PALS1 (protein associated with LIN7 1, MAGUK p55 family member): located in, IEA

GO term: lateral loop
Non-compact myelin located adjacent to the nodes of Ranvier in a myelin segment. These non-compact regions include cytoplasm from the cell responsible for synthesizing the myelin. Lateral loops are found in the paranodal region adjacent to the nodes of Ranvier, while Schmidt-Lantermann clefts are analogous structures found within the compact myelin internode.
Identifier: GO:0043219
Parent terms: is a cellular anatomical structure; part of myelin sheath
